Disease: pheochromocytoma/paraganglioma syndrome 2
Species: Drosophila melanogaster
Database: Alliance of Genome Resources disease annotations
Description: A paraganglioma characterized by the development of neuroendocrine tumors, usually in adulthood that has material_basis_in heterozygous mutation in the SDHAF2 gene.
Identifier: DOID:0061217
Synonyms: familial glomus tumors 2; Paragangliomas 2; PGL2; PPGL2
Parent terms: is a Hereditary Paraganglioma-Pheochromocytoma Syndromes
Evidence codes: IEA electronic annotation

Associated genes (2):
- CG12895 (uncharacterized protein): implicated via orthology, IEA based on SDHAF2 (Hsa)
- CG14757 (uncharacterized protein): implicated via orthology, IEA based on SDHAF2 (Hsa)
